Organism: Homo sapiens
Source: Harmonizome dataset Allen Brain Atlas Adult Human Brain Tissue Gene Expression Profiles
Set type: tissue
Association: gene-tissue associations by differential expression of gene across tissues
Measurement: gene expression by microarray

High expression (379):
RLN2, TIMM29, VSIG1, DNAJC14, RBBP8NL, CLDN18, TMEM200C, OR10G3, PCARE, NACC1, LOC100129831, FOXN4, ACVR1B, OR1N2, DUX4L15, OSTN, FKBP8, CTSG, CCL18, TNPO2, OR5M9, TSPYL3, FEM1B, LSP1, OR9Q1,
RIPOR1, GOLGA6L1, NATD1, OPN1SW, OTUD7A, MSL3B, CCSAP, C1QTNF7, ADNP2, GRM2, NUTM2E, ZNF771, IP6K1, CDHR5, FBXO11, RCOR2, OLFML1, GPRASP1, PPP1R9B, KLK4, OTOGL, PTGFRN, EMILIN1, ISLR2, SCAMP5,
FLJ22184, ARRB1, ICAM4, IGSF23, TNNT3, CEP170B, CYP21A2, JAZF1, SHANK1, HHIPL1, PPP4R2, GLT1D1, SPRY4, NF1, ZNF391, H4C11, GOPC, CSPG5, ZC3H7B, CFAP157, SNX33, OVOL3, GRPR, FLJ13224, CDC42EP5,
B3GNT4, GLYR1, NPBWR2, VPS37B, ARHGEF28, B4GALNT3, TMC5, NAPB, STX1B, DES, NAF1, TYW2, CDC42BPB, DLG4, RAB3GAP1, GJD2, MAGEA2, HMGA1, GSG1, GRIN1, ASB2, MGAT3, BORCS8-MEF2B, MUCL1, CNOT12,
CYB5R5, KLHL11, GSTA2, OTUD5, ZNF428, CCNB2, BCL2L2, NANOS3, GNAQ, C3orf52, TAC4, RNF38, CLASP2, PUF60, ADD1, PNMA8A, NUP50, MNT, NKD2, TMEM170B, EVC, PBX2, DUXAP10, CETP, MTCP1,
GNA15, A4GALT, HDGFL1, EPN1, MED21, RASA3, PFDN6, RALBP1, NXNL1, ADAMTSL4-AS1, MAPK8IP3, POMK, NPM3, LOC284072, EEIG2, TNR, KCNQ4, ACTL7A, WDR5, C4orf36, KRT14, DCHS2, ALKAL1, DNLZ, U2AF2,
PSKH2, JMJD1C-AS1, BRI3BP, TACSTD2, CLDN4, ACACA, ARHGAP33, RBPMS2, PP12613, PCDH1, GGN, DRD4, ZNF780B, CDK5R1, KCNH4, CEP57L1, TCERG1L, POMZP3, CARM1, FBXL17, LINC00442, PCDHAC2, CD244, LOC440173, LOC100132304,
KSR1, KCNB2, LOC200726, TNFRSF4, MYL11, MARK2, KREMEN2, PALM, AP3M2, WNT8A, KRT86, INPP4A, DAXX, SAPCD2, H4C13, GDF6, PCDHB17P, H4C12, FBXO41, MECOM, AP1M2, CYP1A1, SIK2, KIF18B, SSH2,
CDK1, PSCA, BTBD1, SIRPG, PLA2G4D, RAI2, MAGEE1, SAP130, PPM1K, NOVA2, CASC15, C11orf86, OMP, HRK, PRDM8, GABRR3, OR2T5, CNTN1, PGPEP1L, PCDHB7, PTPN9, C16orf46, PPP2R5E, FXYD2, LINC00663,
KRT17, ANAPC1, SYT7, PEX26, KIRREL3-AS3, LYNX1, RGP1, OTOP3, LCE5A, TRMT10C, NUCB1, PRTN3, MCF2L2, LRRC15, FAM20B, TGFBI, SIX6, ATRN, MSX1, HS6ST3, RAB3D, NNT, TPK1, DENND1A, REXO4,
TCEAL8, LIMK1, LCK, C12orf43, ZBTB24, SMARCD1, SARS2, ZNF239, KRT4, ZNF736, ABCG5, GRIN3A, OR2M7, TLN2, ARL15, PPP2R5D, H4C6, MAP3K10, ADRA1B, NYAP1, HHAT, PLAAT5, H2BC4, NBL1, XYLT1,
TPPP, GDAP1, SOFU1, SYN1, OR7C2, KIF4A, FRG1BP, ZBTB7C, RLIG1, FXYD3, TMIE, SEMA6B, PANX1, SFTA1P, PDCD11, ISLR, PKP1, PRR5-ARHGAP8, HS6ST1, RAB11FIP1, PIP4K2B, LMBRD2, PHETA2, XPO7, AP2B1,
CDC37, AKAP7, DUSP7, TFRC, ZC3H12B, RFPL3S, APC2, SOST, HBZ, NDUFB1, CCDC71, R3HDM2, AKR1E2, COL26A1, FHL3, GPRASP2, PRSS57, PRKAR1B, CCDC137, POLR3A, KCNA6, BCAP29, USP17L8, SSU72P1, RUBCN,
NXPH2, COL5A2, ATP6V0A1, ERBB4, PLEC, TATDN2, LINC00622, MRM3, NRSN2, CLPSL2, SPTBN1, FASTKD5, ARHGAP1, EEIG1, CCL1, GNB1, RNA28S5, NAA50, BASP1, SLC36A3, CNTN5, HSD17B1, ADRB1, SLC6A17, WFIKKN1,
C12orf42, CD300LB, ANP32CP, CCL16, ASTN1, RAP2B, ATP9A, C1orf21, RRP7BP, C1QTNF4, CHRND, PRSS42P, TNK2, MAPK11, SBF1P1, HNRNPUL2, IQGAP3, HTR3B, ESS2, LOC100130811, AGRN, SHROOM2, PKNOX2, SCN10A, TMEM150C,
MRPS10, YY1P2, YPEL2, SPATA31G1

Low expression (902):
ELOA NCSTN SART3 HIBADH GLB1L LOC729088 SMARCD2 METTL17 CIDEB MSANTD2 RCE1 SKA3 SCML1 TTC31 ASCC2 TMCO1 KTI12 MKS1 PDE6D CD14 TMEM209 NUDT5 FRA10AC1 PANX3 RWDD4
BUD23 HLA-DOB KCNJ5-AS1 MAS1L EXOC2 RIC8B NUP210 CFAP97 E2F5 OR2T1 FADD TFG TREM2 DHX15 OTULIN TMEM129 C3orf62 PRRC1 DNAAF5 ZSCAN32 RRN3P2 FOXL1 MYCBP RPL6 ALDH18A1
TBC1D3P5 ZCCHC4 PSMC5 RABEP2 SPG21 OLFML3 MAP2K3 ATOSA YIPF6 MOB3C CD68 FIRRM SEC24A CENPK ZNF630 HOXC5 HNRNPF TKFC GBP1 UGT2B17 PPP1CC IFNAR2 WDR77 RCC1L P3H4
PSMB11 ADGRD2 ZNF491 LMAN2 RPA1 LOC649330 FAM114A2 SIDT2 LALBA ME2 CREB3L4 SLC4A2 LRRC37A6P OXA1L PIM3 MED12 TAGAP RELT PSAP C2orf76 SIRT6 NHEJ1 TAP1 ARIH2OS PCSK7
GLIDR TIPE2 HPS3 LINC00574 ACTL6A MARVELD1 FBXL22 CNPPD1 PRPS1L1 TXNDC12 MTHFSD PAN3 ERG28 LYPLA2 RRP1B STX18 IDH1 OR1D5 ZNF589 COXFA4L3 MLH3 ATRAID PTPN6 LATS2 FAM199X
CLEC4A NUP37 PHF1 PSMD9 KCNQ1 NAA16 CCRL2 EEF2K TCEANC U2AF1 ZC3H10 DENND4B PLA1A GFOD3P NBPF1 SELENOT CHD4 BTF3 HEATR6 MIR17HG PSMC3IP FERMT3 TASOR2 PNPLA5 AHCY
ITPR3 FEN1 PLIN1 PLP2 CYTL1 DOLK METRNL TOP1P2 DIABLO RPL14 GMPR PSTPIP1 OR8G2P SSR4P1 PHKG1 CYP2U1 C2orf42 NUDT13 HASPIN SLC4A5 PSMA2 SGF29 CWF19L1 FGD2 NEMP1
SMIM20 HRCT1 TPRKB GLYAT WEE2-AS1 SLC7A1 LOC646670 BBS9 PTGS1 G6PC1 ZNF300 FFAR3 MIF4GD OR4K1 FPR1 MYOT CTAGE4 VMP1 USP53 SLC35B3 PLAT IL10RB PIGN AKAP1 LOC100289026
LOC100128416 UBE2L6 NEK1 LOC100131294 CTDSP1 SON GGPS1 SEC23B ZBTB22 SMIM15 ACP6 TAF12 IGSF6 SPCS2 PLOD1 FANCE GANAB PKN1 BORA LOC643085 PREB CD19 CTTN GLYCTK COMMD6
CENPQ GEMIN8 PRKAB1 ZRSR2 MIR4453HG HDAC2 RARG CYB561A3 CD300A HLA-DRB3 METTL3 SLC71A2 AKR1B1 PXDC1 NOD1 GPR15LG SNRNP48 PRKAG1 OARD1 SMAD2 HLA-DMB WDR91 TAS2R41 COLGALT1 LOC728819
ARAF ITGB3BP CPED1 UPB1 QSOX2 LCE6A DHX29 CEP120 ZBED3 NAGA NAT9 LOC114224 ASMT SOAT1 RIOK2 PARN PAFAH2 MRPL32 HIF1A NRM ZNF319 CD93 TRIM24 OR7E5P JAGN1
MYOM1 HECTD1 BRD10 SEC24B SLC35G4 DPM2 NFS1 CWF19L2 DDX60 BSCL2 PMAIP1 GKN1 CKS1B STPG4 NAGK SEC61A2 UGT2B28 FCGR3A TRAIP NUP205 MTM1 PEAR1 SETD9 PIGS LOC643441
OR8B8 SLC35B2 EXOSC7 VIPAS39 CLK1 CPQ CYP2D7 UFD1 GPN1 NSUN2 LOC729839 TMEM168 ANPEP CLEC7A GPN3 DDX56 TMEM101 AZI2 CTDP1 HLA-DRA APOL6 ALPK1 DRAM2 EIF2S2 PLIN2
STAMBP ZC3H12A SVEP1 SYK MRPS7 NBEAL2 REM2 RBM3 HLA-H NPM1 TUBB1 POT1 MICU2 HLTF ARFGAP2 TP53INP1 INSL4 FUCA1 WBP4 STRADB CORO1B PCNA HTR6 SNRNP40 USP19
AGTRAP MCM2 STK35 DEPDC5 DSCR10 PEX1 ANXA5 POTEI MPPE1 RNF185 MTFR1L ARF6 TMEM214 GIMAP6 SEL1L HLA-DRB1 CD82 UVSSA JAK2 XPNPEP3 CLN3 B4GALT7 TNS2 ZNF24 UBE2J2
TMEM69 ZFPL1 HAT1 PRMT1 SYNGR2 ZNF282 ARFGAP3 PMFBP1 GLMP PHC1 OR13C4 LOC440434 SNX6 CYP20A1 CNBP ZNF585A PRPSAP2 NME4 YTHDC1 FGF7P3 SELENOS FCGR1A TDH OSTC NAP1L4
AGPAT2 PPFIA1 MIPEP GTF2A2 CCDC17 M6PR ARHGAP5-AS1 DENND1B SMCO4 CCZ1 DSTYK C20orf203 PRPF38B FAM221A GATAD2A STK38 CHAD LTBR HDAC11 HSD17B7P2 OSER1 C9orf43 LILRB2 ADORA3 APLF
BCS1L RAB28 HLA-DQA2 USP3 TXNRD3 DARS2 CD151 RELA ABCC10 SPAG7 SART1 PGPEP1 PDGFRL AGPS KIF7 CCDC9B RGS18 PTPRM HLA-C SHMT1 PPIL3 KRTAP13-1 ITGAM ATXN2 ACAA1
ERI1 NADK LOC100270746 STAB1 ADCY3 TGDS SLC9B1P1 ARMC8 UTP11 KLHL41 LPXN NPAT PITHD1 SLC2A11 VPS26A RAB9BP1 ASB8 ITGB2 COPZ1 TMCO6 NUP107 ZDHHC6 TTLL2 ATP6V0E2-AS1 ALOX5AP
PARD6B PRRC2C PIGY SLC35A4 ABCD4 KXD1 LAP3 MRPL51 SPANXB1 PDCD4 VEGFC XRN2 DTD2 CCHCR1 TFAMP1 CSTF1 CHD1L CYP4Z2P EIF2B1 CASP2 CHI3L2 SNAPIN BAZ2A BET1 TMEM80
EDEM2 ZNF597 ERICH4 TRA2B IGF2BP1 ARF4 C8orf33 MPHOSPH10 LOC100133131 IRF5 TLR2 HDHD3 MED14 PNPLA2 LINC00526 PKN2 ZNF211 EEF1A1 GIMAP5 ZNF20 LINC01530 ECI2 EEF1G PDCD5 NOTCH3
POLR2B GINS2 PATJ TPRA1 EIF3B NPY6RP NLRP9 CRYL1 FUNDC2 CTRL KCTD5 SCUBE2 RHPN1-AS1 TRIR HLA-DPA1 GABARAP UBA2 OR5H1 KPLCE SCAMP2 OR7E91P ZP2 RPL19 URB1 USP40
L3MBTL2 DUBR SFT2D1 CTAGE11P CFAP43 B2M HSD17B7 TMEM182 PAIP2B KRTAP10-5 H3C3 TMA7 NAPSB METTL14 ITGAE CXorf38 PABIR1 ZCCHC9 CIRBP PTCD1 ZC3HC1 LINC00479 ZNF2 SPATA1 GCC1
SMC4 IL15RA HLA-B RNF166 DNTTIP2 EDDM3A PDZK1 TPT1-AS1 FMO3 SEC22B TNFSF4 TMEM230 TIMM23 SIRT7 PRR4 LYRM1 MS4A7 TLR10 TM4SF18 PEPD LRPPRC TARP ATAD2B RAF1 FIRRE
GPBP1L1 PEF1 EIF3M TAF6L RIPPLY3 PRCP CLP1 NSUN7 SMDT1 CASP5 TCTN3 LOC389834 S100A9 MTHFD2 RHOT2 CPT2 RRN3 TBC1D20 IFIT5 MRFAP1 ERMAP OMA1 CHMP5 MRPS35 SMG9
ZNF174 PSMC2 CATSPERT MLYCD ASAH1 NES SLTM ARID2 SNHG32 PGS1 LINC01114 PARP9 INPP5E RNF114 R3HDML FLJ44635 DICER1 LOC401357 CDC25A NUDT17 ERCC3 TTLL9 HAVCR2 ASNSD1 ZNF185
PPP1R27 SAR1A SLC66A1 S100A3 ESCO1 SINHCAF TMEM79 SLC39A1 TRMO CORO7 XBP1 TEX9 GORASP1 PIGU RACK1 SRY ELP4 OSTCP2 DUT PRMT9 NCKAP1L FAM209A ABHD16A LOC100132644 PSMA7
UBA7 RCL1 AIMP2 PDE9A ANAPC16 GRHL3 YIPF5 FBXL5 ESM1 SLC14A2 KRT10-AS1 VPS52 F8A1 CLCNKA GRAMD2A TRAM1 LYAR EIF2D EIF3LP3 TIE1 IGF2R RAPGEF6 MRPS31 LRIG2 HERC2P2
CENPL HEATR5B RPS27L FKTN CASC3 LINC00921 FAIM IRF3 CLIC1 NFKBIZ RUMY4 MCM8 CCDC13 FLNA TPT1P9 OR2A9P VDAC3 ENG GDI2 ZNF22 GBE1 SLC7A7 USPL1 RAB33B MTERF3
SLC16A6P1 ATP6V1G1 CYP7A1 MPDU1 URB2 MSRB1 ACSBG2 PRELID3B ZNF860 CERS2 ZNF384 ACBD3 CAV1 FAM24B TIGD6 PCBP1 ACSM3 KRTAP10-1 C1QTNF3 DET1 PRPSAP1 MTREX MGC12916 SF1 CCDC177
HELZ C18orf32 WSB1 ZNF407-AS1 CIAO2A C5orf22 ALOX5 WDR33 BAZ1A FDX1 SLC9B1 SDHD SDF2 HESX1 TMEM94 CNTROB NFRKB SRPRB DNM3 TCN2 HLA-DMA ARHGAP19 GDAP2 OMD SBDSP1
ZNF438 DDIT4 ABT1 PRIM2 ALKBH5 METAP2 MYF6 KEAP1 ACO1 ST8SIA6 DNAH17 CFAP184 NEK9 CEP170 CENPH TNFRSF10A TAF1A ZC2HC1C NIBAN3 TMEM39A ST18 ETAA1 ZCCHC7 UGT2A1 SNX24
RER1 INPP1 LOC442517 IFRD1 RPS28 RGS19 NSRP1 GP6 ZBED5 SNRK WBP1L HLA-DRB5 DDX5 MSH5 ANGPTL7 CRK GNPAT MBTD1 SBDS ZBTB14 SUZ12 RDH16 USP16 PRDX1 MMP9
SWT1 VMA22 TPT1P13 CRADD SPESP1 EIF4E SFR1 CCDC102A RPN1 TIMMDC1 ZNF134 JCHAIN TMEM218 SLC38A10 NEBL MRFAP1L1 NUDT6 HLA-DPB1 PLEKHG4 ROPN1 ASCC1 OR52R1 UBE2D3 HPS4 HYAL1
BUD31 FLYWCH2 PTPN12 LTBP2 H3-3B KATNA1 ANP32E AUH ROPN1B RUFY1 FAM120B ST6GALNAC2 STT3A PRDM6 SDR39U1 RAD17 TEP1 EEF1B2 SERPINB10 PALD1 RNF146 CCS STMND1 CD8A SMARCB1
MAPKAP1 PRIMPOL SUSD3 ADAM29 LINC03122 IRF2BP2 ZNF599 IFT56 ATF7 CETN3 PHYHD1 TMED4 ST3GAL4 GZMH YEATS2 CSGALNACT2 STAG2 GHRL KCNE3 SLC9A5 ATP6V0E1 IRAK4 SCN11A NCAPD3 AKR7A3
SNAI3 RPL3L

Gene set: cingulate gyrus, parietal part, right, superior bank of gyrus
